positive regulation of interleukin-1 beta biosynthetic process
Homo sapiens, miEAA, miRPathDB GO Biological process mature

microRNAs (1):
hsa-miR-195-5p
